# epidermis morphogenesis (GO:0048730)

Organism: Danio rerio
Source: FishEnrichr library GO Biological Process GeneRIF
Set type: genes linked to the term through PubMed papers that mention both

Genes (10):
pax7b wwtr1 ift38 llgl2 shha yap1 pax7a fn1b mmp9 prkci
